kuru
Xenopus tropicalis, Alliance of Genome Resources disease annotations

A prion disease found exclusively among the Fore linguistic group natives of the highlands of NEW GUINEA. The illness is primarily restricted to adult females and children of both sexes. It is marked by the subacute onset of tremor and ataxia followed by motor weakness and incontinence. Death occurs within 3-6 months of disease onset. The condition is associated with ritual cannibalism, and has become rare since this practice has been discontinued. Pathologic features include a noninflammatory loss of neurons that is most prominent in the cerebellum, glial proliferation, and amyloid plaques. (From Adams et al., Principles of Neurology, 6th ed, p773)

Identifier: DOID:648
Synonyms: kuru encephalopathy
Parent terms: is a prion disease
Evidence codes: IEA electronic annotation

Associated genes (1):
- prnp (prion protein): implicated via orthology, IEA based on PRNP (Hsa)
